Organism: Homo sapiens
Source: DSigDB
Evidence: approved drug, PubChem bioassay activity

Targets (1):
- TDP1 (tyrosyl-DNA phosphodiesterase 1): Potency 0.0053 uM; Potency 0.0084 uM

Compound: Entecavir
